Organism: Homo sapiens
Source: Gene Ontology annotations
Aspect: molecular function
Evidence codes: EXP inferred from experiment; IBA biological aspect of ancestor; IDA direct assay; IEA electronic annotation; TAS traceable author statement

Genes annotated directly (4):
- NMNAT1: enables, IDA PMID:16118205; EXP PMID:17402747; IEA; IBA
- ABL1 (ABL proto-oncogene 1, non-receptor tyrosine kinase): enables, TAS PMID:20841568
- NMNAT2: enables, IDA PMID:16118205; EXP PMID:17402747; IEA; IBA
- NMNAT3: enables, IDA PMID:16118205; EXP PMID:17402747; IEA; IBA

GO term: nicotinate-nucleotide adenylyltransferase activity
Catalysis of the reaction: nicotinate beta-D-ribonucleotide + ATP + H+ = deamido-NAD+ + diphosphate.
Identifier: GO:0004515
Synonyms: ATP:nicotinate-nucleotide adenylyltransferase activity
Parent terms: is a adenylyltransferase activity
